GO term: DNA endonuclease activity
Species: Sus scrofa
Database: Gene Ontology annotations
Description: Catalysis of the cleavage of ester linkages within deoxyribonucleic acid by creating internal breaks.
Identifier: GO:0004520
Synonyms: endodeoxyribonuclease activity
Parent terms: is a endonuclease activity; is a DNA nuclease activity
Child terms with annotated genes: single-stranded DNA endonuclease activity (11); DNA-(apurinic or apyrimidinic site) endonuclease activity (24); DNA endonuclease activity, producing 5'-phosphomonoesters (12); DNA endonuclease activity, producing 3'-phosphomonoesters (8); deoxyribonuclease (pyrimidine dimer) activity (2); flap endonuclease activity (7); double-stranded DNA endonuclease activity (1)
Aspect: molecular function
Evidence codes: IBA biological aspect of ancestor; IEA electronic annotation; ISS sequence or structural similarity

Genes annotated directly (10):
- ANKLE1 (ankyrin repeat and LEM domain containing 1): enables, IBA; IEA
- EME2 (essential meiotic structure-specific endonuclease subunit 2): contributes to, IEA
- ENDOG (endonuclease G): enables, IBA; IEA
- EXOG (exo/endonuclease G): enables, IBA
- MLH1 (mutL homolog 1): contributes to, IBA; IEA
- MUS81 (MUS81 structure-specific endonuclease subunit): contributes to, IEA
- PMS1 (PMS1 homolog 1, mismatch repair system component): contributes to, IBA; IEA
- PMS2 (PMS1 homolog 2, mismatch repair system component): contributes to, IBA
- UCHL3 (ubiquitin C-terminal hydrolase L3): enables, ISS
- ZRANB3 (zinc finger RANBP2-type containing 3): enables, IBA; IEA

Genes annotated directly: enables, IEA (7):
ERCC4 N4BP2 DFFB APLF NME1 TATDN1 MRE11

Further genes annotated to more specific terms (49):
NEIL3, XRCC5, DNA2, NTHL1, POLB, XRCC1, DICER1, DNASE1L3, A0A5G2R5Q3, MGME1, A0A5G2QVR3, A0A5G2QJ65, NEIL2, A0A8W4FNM0, ALKBH1, A0A8W4FDG2, ERCC5, SLX1A, ERCC1, BIVM, A0A5G2QRS4, ENDOV, DNASE1, DNASE2, SND1,
GEN1, EME1, RPS3, NEIL1, DNASE1L1, XRCC6, HMGA2, EXO1, APEX1, A0A8W4F6J9, RAD50, RBBP8, RAG1, DCLRE1C, A0A5G2R788, A0A8W4FHZ5, ASTE1, DNASE2B, RAD51C, A0A8W4FAP3, XRCC3, FEN1, A0A5G2RD02, APEX2
